Organism: Homo sapiens
Source: Enrichr library Orphanet Augmented 2021
Set type: genes associated with a disease
Resource: http://www.orphadata.org/

Genes (102):
ABCD3, AFG3L2, AHCTF1, ALMS1, ANAPC1, ANKRD17, AQR, ARFGEF1, ARFGEF2, ASCC3, ATP13A3, ATR, B3GALNT2, BIRC6, BTAF1, CD2AP, CEP192, CEP350, CLPX, CNOT1, CPSF2, CPT2, DBT, DDI2, DENND4C,
DMXL1, ECPAS, FRRS1, GFM1, GIGYF2, GTF3C3, GUF1, HECTD1, IBTK, ICE1, IDE, IREB2, LARP4, LNX2, LRBA, LRPPRC, LTN1, MDN1, MED13, MGA, MIA3, MIER3, MIOS, MTIF2, MTOR,
MTR, MTREX, NCBP1, NDUFS1, NHLRC2, NUFIP2, NUP98, OPA1, PARG, PCM1, PDS5A, PEX1, PHF3, PIK3C2A, PIK3R4, POLR3B, PPP6R3, PRR14L, PSME4, PTCD3, RANBP2, RBAK, RBM12B, RIF1, SCAF8,
SEPSECS, SMC5, SPG11, TASOR2, TMEM135, TPR, TRAPPC11, TRAPPC8, TRIP12, TRPM7, UBE3A, UBR1, UBR3, UBR5, UGGT1, USP24, USP9X, UTP20, VPS13A, VWA8, WAPL, WDR36, WRN, XPO4, ZNF518A,
ZNF638, ZNF644

Gene set: Acute necrotizing encephalopathy of childhood ORPHA:263524
